Cell type: Endothelial cells, Patellar tendon
Species: Mus musculus
Database: singleCellBase
Papers: A Tppp3+Pdgfra+ tendon stem cell population contributes to regeneration and reveals a shared role for PDGF signalling in regeneration and fibrosis
Tissue: Patellar tendon

Markers, PMID 31768046 (1):
- Pecam1 (platelet/endothelial cell adhesion molecule 1)
